Drug targets in DrugBank (Homo sapiens), drug, status and target genes

2-[(2-methoxy-5-methylphenoxy)methyl]pyridine (experimental): HBA2, HBB
2-[4-({[(3,5-DICHLOROPHENYL)AMINO]CARBONYL}AMINO)PHENOXY]-2-METHYLPROPANOIC ACID (experimental): HBA2, HBB
4-Carboxycinnamic Acid (experimental): HBA2, HBB
4-[(5-methoxy-2-methylphenoxy)methyl]pyridine (experimental): HBA2, HBB
5-Hydroxymethylfurfural (status not stated): HBA2
Deferitazole (status not stated): HBA2
Efaproxiral (status not stated): HBA2, HBB
Ferric pyrophosphate (experimental): HBA2, HBB, FTL
Ferric pyrophosphate citrate (approved): HBA2, HBB, FTL, FTH1
Iron Dextran (approved): HBA2, HBB, FTL, FTH1
Nitrous acid (approved): HBA2, MB, HBB
Pentaerythritol tetranitrate (approved): HBA2, HBB
Sebacic acid (experimental): HBA2, HBB
Sodium ferric gluconate complex (approved): HBA2, HBB, FTL
Trimesic acid (experimental): HBA2, HBB
Voxelotor (approved): HBA2
PF-07059013 (status not stated): HBB
Cinnamic acid (status not stated): HCAR2
Isonicotinic acid (status not stated): HCAR2
MK-0354 (status not stated): HCAR2, GPER1
SCH-900271 (status not stated): HCAR2
D-Tryptophan (experimental): HCAR3, DAO
Inositol nicotinate (approved, withdrawn): HCAR3, HCAR2
Niacin (approved, nutraceutical): HCAR3, NNMT, HCAR2, QPRT, DGAT2
Cyclic GMP (experimental): HCN2, PRKAR1A, PDE2A
Cyclic adenosine monophosphate (experimental): HCN2, PRKAR2B, PRKAR1A
Ivabradine (approved): HCN2
Almorexant (status not stated): HCRTR1
SB-649868 (status not stated): HCRTR1
Daridorexant (approved): HCRTR2, HCRTR1
Lemborexant (approved): HCRTR2, HCRTR1
Suvorexant (approved): HCRTR2, HCRTR1
Abexinostat (status not stated): HDAC1
Belinostat (approved): HDAC1
Dacinostat (status not stated): HDAC1
Entinostat (status not stated): HDAC1
OBP-801 (status not stated): HDAC1
Panobinostat (approved): HDAC1
Pyroxamide (status not stated): HDAC1
RG-2833 (status not stated): HDAC1
